Disease: Troyer syndrome
Species: Homo sapiens
Database: Alliance of Genome Resources disease annotations
Description: A hereditary spastic paraplegia that is characterized by spasticity of the leg muscles, progressive muscle weakness, paraplegia, muscle wasting in the hands and feet (distal amyotrophy), small stature, developmental delay, learning disorders, speech difficulties (dysarthria), and mood swings, and has material basis in a mutation of the SPG20 gene.
Identifier: DOID:0050886
Synonyms: autosomal recessive spastic paraplegia 20; autosomal recessive spastic paraplegia Troyer type; autosomal recessive spastic paraplegia type 20; childhood-onset spastic paraparesis with distal muscle wasting; Cross-McKusick syndrome; hereditary spastic paraplegia 20
Parent terms: is a autosomal recessive disease; is a hereditary spastic paraplegia
Evidence codes: IAGP association of genotype and phenotype; IEA electronic annotation

Associated genes (1):
- SPART (spartin): implicated, IAGP | implicated via orthology, IEA based on Spart (Mmu), spartin (Dme)
